# Cholecystitis

Organism: Homo sapiens
Source: Enrichr library Rare Diseases AutoRIF Gene Lists
Set type: genes associated with a disease
Resource: https://amp.pharm.mssm.edu/geneshot/

Genes (118):
ABCG8 ABO ACR ADM AFP AGA AIP ALB ANG APC APP ASL AUH BAD BCR BID BTC BTD C3 C5 CA2 CAD CAST CCK CD14
CD19 CD34 CD4 CD5 CD68 CDH1 CDKN2A CDX2 CEACAM5 CFTR CHAD CHIA CLC COIL CPM CPZ CRP DPT EFS EGF EGFR EPCAM ERBB2 FAS GAL
GAN GDA GEM GPI GPT GRP HBA1 HCCS HP IDE IL10 INHA ITCH KIT KY LPO MAL MARCO MARS1 MKI67 MLH1 MMP9 MOK MPO MSC
MSH2 MSN MTOR MUC1 MUC2 MUC5AC MUC5B MUC6 MVD MYB NMS NODAL OTC PCNA PDF PGC PGF PKD2 PLG POLE POMC POMP POR PTGS1 PTGS2
PTS RAN REN RHO SAG SCD SMS SPINK1 SRI TAT TERT TG TLE5 TNF TP53 VHL VIP XG
